vestibular labyrinth
Mus musculus, Alliance of Genome Resources curated wild-type expression

Identifier: EMAPA:36960
Parent terms: part of membranous labyrinth
Child terms with annotated genes: saccule (149); utricle (240); semicircular duct (79); otolith organ (291)
Aspect: anatomical structure

Genes expressed here (13):
- Atg4b (autophagy related 4B, cysteine peptidase): (TS28, RT-PCR) PMID:26235979; (TS26, RT-PCR) PMID:26235979; 1 more
- Atg5 (autophagy related 5): (TS26, RT-PCR) PMID:26235979; (TS27, RT-PCR) PMID:26235979; 1 more
- Becn1 (beclin 1, autophagy related): (TS27, RT-PCR) PMID:26235979; (TS28, RT-PCR) PMID:26235979; 1 more
- Bmp4 (bone morphogenetic protein 4): (TS22, RNA in situ) PMID:19389353
- Calb2 (calbindin 2): (TS24, immunohistochemistry) PMID:19389353
- Jag1 (jagged 1): (TS24, immunohistochemistry) PMID:19389353
- Lhx3 (LIM homeobox protein 3): (TS22, knock-in reporter) PMID:29508544; (TS23, knock-in reporter) PMID:29508544
- Map1lc3a (microtubule-associated protein 1 light chain 3 alpha): (TS28, western) PMID:26235979; (TS26, western) PMID:26235979
- Map1lc3b (microtubule-associated protein 1 light chain 3 beta): (TS28, western) PMID:26235979; (TS26, western) PMID:26235979
- Myo7a (myosin VIIA): (TS24, immunohistochemistry) PMID:19389353
- Slc26a4 (solute carrier family 26, member 4): (TS24, immunohistochemistry) PMID:31695761; (TS24, RT-PCR) PMID:31695761
- Sox2 (SRY (sex determining region Y)-box 2): (TS22, immunohistochemistry) PMID:19389353
- Sqstm1 (sequestosome 1): (TS28, western) PMID:26235979; (TS26, western) PMID:26235979

Further genes annotated to more specific terms (296):
Pax2 Kctd12 Egr1 Hs6st1 Pou4f3 Slitrk6 Acvr2b Cacna1d Otx2 Fgf8 Fgf9 Sptan1 Adamts19 Olig1 Ephb2 Slco1a5 Fut4 Dcps Sulf1 Aldh1a1 Ccnd1 Tnfrsf21 Alcam Gata2 Gsc
Meis2 Frem2 Igsf9 Hmx3 Ush1g Mir140 Eya1 Dpp4 Cldn22 Spp1 Cdkn1a Fzd6 Mycn Cxadr Shh Oc90 Grxcr2 Lmod1 Edn1 Serpinb6a Bcl2l1 Mir6715 Tmem255b Kcnq4 Tmem132c
Nr3c1 Ripor2 Vsnl1 Dnah5 Zbtb11 Ptgds Tmc1 Otogl Epcam Scg3 BC006965 Cdkn1c Cthrc1 Rbm24 Dixdc1 Tubb3 Tgfa Aldh1a3 Aqp2 Aqp1 Mir429 Tjp2 Msi1 Mapt Itga8
Syp Lrig2 Msrb3 Tmod1 Grp Emx2 Hes5 Bub3 Dusp6 Nhlh1 Olig3 Elmod1 Fzd3 Bmpr1b Usp8 Nox3 Cdkn1b Adgra3 Sall3 Id1 Itga3 Htra1 Mir194-1 Alk Snx22
Thbs1 Ier2 Calb1 Mir224 Vav3 Myo9a Itgav Ldb3 Strc Srrm3 Esrrb Firre Dlx1 Boc Col2a1 Slc44a2 Sparcl1 Myh14 Rubie Heyl Itih5 Ctbp2 Plxna1 Tecta Acvr2a
Actl6b Crabp2 Xirp2 Cdkn2d Wnt3 Parp6 Lmx1a Cldn24 Gria1 Rest Srrm4 Zmat4 Mirc35hg Tectb Gpsm2 Mir183 Gclc Cep83 Mycl Plxna4 Otog Hmx2 Adad1 Cyp26a1 Otop1
Ezr Lrp2 Mir96 Myo15a Pvalb Lama5 Gata3 Sox10 Odf2 Ocm Aqp7 Kif3a Casz1 Smad5 Anxa4 Prps1 Notum Sox9 Espnl Wscd2 Gab1 Ca13 Lmod3 Ptprq Fat3
Prox1 Mir194-2 Gpc1 Otof Tmc2 Atoh1 Irx1 Mir15a Mef2d Lef1 Ccdc50 Kcna10 Vegfa Ntn1 Tex15 Shroom2 Tbx3 Pcdh15 Kirrel3 Cachd1 Tnfaip2 Tgfb2 Dlx3 Spint2 Rasl11b
Taar5 Aldh1a2 Aqp9 Aqp3 Kncn Rab3a Prkcz Foxf2 Fgfr1 Smpx Mmp17 Otol1 Ivns1abp Irx3 Sorcs2 Whrn Prxl2a Prr15 Bmp2 Vegfd Fgfr2 Chgb Eya2 Apod Six1
Tnc Erc2 Sobp Smoc1 Slc17a8 Dct S100a1 Sema4g Clic5 Mir376b Grxcr1 Il33 Esrra Arhgap12 Pcsk5 Notch1 Pten Epha7 Hspa1a Rdx Cyp26b1 Itgb4 Myo6 Itgb1 Has3
Aif1 Snap25 Shank1 Dhx9 Crym Lfng Hey1 Ano1 Syne2 Gas1 Dab2 Pxn Lrig1 Ca12 Dlx5 Pcdh20 Fbxo25 Pde4b Barhl1 Gfi1 Pecam1 Fgf16 Lhfpl5 Sulf2 Tjp1
Fras1 Akr1c6 Fgf10 Mir182 St14 Mki67 Tpd52 Glmp Gnai3 Plxna3 Itga2 Itga6 Otx1 Nefm Dll1 Pgf Npr3 Spta1 Krt18 Slc39a8 Ca11
